Set: KATO III
Species: Homo sapiens
Database: Harmonizome dataset Klijn et al., Nat. Biotechnol., 2015 Cell Line Gene Mutation Profiles
Set type: cell line
Association: gene-cell line associations by mutation of gene in cell line
Measurement: single nucleotide polymorphism by microarray

Genes (213):
ABCD4, ACP1, ADA, ALDH2, AMIGO2, ANKEF1, ANKHD1, ANKHD1-EIF4EBP3, ANKRD16, ARHGAP44, ARHGEF1, ATG2B, ATM, ATR, ATXN3, B4GALT3, BAG6, BAZ2A, BLM, BRD10, BRI3BP, BTNL9, C6orf47, CALCOCO2, CCDC154,
CCNL2, CDC42BPA, CDC42BPB, CDC42EP1, CDCA2, CDCA3, CDH1, CEACAM7, CEP250, CLASP1, CLDN3, CNTRL, COL27A1, CSAD, CSPP1, CTBP1, CYSTM1, DBNDD1, DECR2, DENND4B, DIS3L, DNMBP, DOT1L, DPP7, DTX3L,
EHBP1L1, ELF2, EMC10, ENPP4, EP400, ESAM, ETNK1, FAM89B, FANCF, FBXO33, FHOD1, GABRR1, GARRE1, GATA6, GFER, GIGYF2, GNPAT, GOLGA3, GPD1L, GRID2IP, GSDMD, HASPIN, HERC6, HIBCH, HLA-DRB4,
HNRNPA0, HNRNPAB, HPS1, HSPBP1, ICAM1, IFNAR1, IGF2R, INCENP, INSIG1, INTS1, IRF5, ITPA, JMJD1C, KANK2, KCTD5, KIF18A, KIF4B, KLK11, KMT2A, KMT2B, KRT75, KRT78, LBR, LCA5, LPCAT2,
LRIG1, LRWD1, MAGEC1, MAP4, MCM5, MEGF6, MINDY4, MOCOS, MON2, MRPL11, MSANTD3, MSANTD3-TMEFF1, MSH3, MTUS1, MUC17, MX1, MYH9, MYO18A, NABP2, NARS2, NDUFAF3, NFIX, NPR2, OSBPL10, PADI1,
PCIF1, PCNX3, PCYOX1L, PDCD6IP, PDHA1, PDZD7, PDZD8, PELP1, PES1, PGRMC2, POLD1, PPFIA1, PRDM15, PRSS41, PSCA, PSMC2, PSMD9, PTGR3, PUS7, RAB11FIP5, RAD23A, RAET1G, RBM47, RESF1, REV3L,
RFC3, RFX1, RILP, RPAP1, RTCB, RTKN2, SART1, SCML1, SCPEP1, SEC24A, SHROOM3, SLC30A9, SLC5A6, SMIM12, SNTB2, SPECC1, SPIRE2, SRC, SYNE2, SYNJ1, SYT8, SYVN1, TAB2, TAF1L, TBC1D16,
TBC1D8, TBC1D9, TBCD, TEP1, TMC6, TMEM132A, TMEM168, TMEM43, TNK2, TRMT5, TSPAN15, TTLL11, UBR2, UNKL, URB1, USP36, UTP3, UTRN, VILL, VPS13B, VPS13C, WDR36, WDR81, XAF1, ZBED4,
ZBED6, ZBTB43, ZC2HC1A, ZC3H18, ZC3H4, ZFAT, ZMIZ2, ZNF219, ZNF362, ZNF445, ZNF548, ZNF557, ZNF584
